Organism: Saccharomyces cerevisiae S288C
Source: Saccharomyces Genome Database phenotype annotations (part 2 of 8)

Genes whose perturbation gives this phenotype, continued:
- COQ2: null, systematic mutation set PMID:21341307; null, systematic mutation set PMID:24151994
- COQ3: null, systematic mutation set PMID:21341307; null, systematic mutation set PMID:23021432; null, systematic mutation set PMID:24151994
- COQ4: null, systematic mutation set PMID:21341307; null, systematic mutation set PMID:23021432; null, systematic mutation set PMID:24151994
- COQ5: null, systematic mutation set PMID:21341307; null, systematic mutation set PMID:24151994
- COQ9: null, systematic mutation set PMID:21341307; null, systematic mutation set PMID:23021432; null, systematic mutation set PMID:24151994
- COR1: null, systematic mutation set PMID:21341307; null, systematic mutation set PMID:23021432
- COS10: overexpression, large-scale survey PMID:21341307
- COS12: overexpression, large-scale survey PMID:21341307
- COS7 (Cos7p): overexpression, large-scale survey PMID:21341307
- COS9: overexpression, large-scale survey PMID:21341307
- COT1: overexpression, large-scale survey PMID:21341307
- COX10: null, systematic mutation set PMID:24151994
- COX11: null, systematic mutation set PMID:21341307; null, systematic mutation set PMID:23021432
- COX14: null, systematic mutation set PMID:21341307
- COX15: null, systematic mutation set PMID:23021432; null, systematic mutation set PMID:24151994
- COX16: null, systematic mutation set PMID:21341307; null, systematic mutation set PMID:23021432
- COX18: null, systematic mutation set PMID:21341307; null, systematic mutation set PMID:23021432; null, systematic mutation set PMID:24151994
- COX19: null, systematic mutation set PMID:21341307; null, systematic mutation set PMID:23021432
- COX20: overexpression, large-scale survey PMID:21341307; null, systematic mutation set PMID:23021432
- COX5A: overexpression, large-scale survey PMID:21341307
- COX6: null, systematic mutation set PMID:21341307
- COX7 (cytochrome c oxidase subunit VII): null, systematic mutation set PMID:21341307
- COX9 (cytochrome c oxidase subunit VIIa): null, systematic mutation set PMID:23021432; null, systematic mutation set PMID:24151994
- CPP2: overexpression, large-scale survey PMID:21341307
- CPR4: overexpression, large-scale survey PMID:21341307
- CPR5: overexpression, large-scale survey PMID:21341307
- CPR7: null, systematic mutation set PMID:21341307; null, systematic mutation set PMID:24151994
- CPS1 (Gly-Xaa carboxypeptidase): null, classical genetics PMID:2026161; overexpression, large-scale survey PMID:21341307
- CQD2: overexpression, large-scale survey PMID:21341307
- CRF1: overexpression, large-scale survey PMID:21341307
- CRH1 (transglycosylase): overexpression, large-scale survey PMID:21341307
- CRM1: overexpression, classical genetics, "genetic tug-of-war" method to identify dosage-sensitive genes by measuring the copy number limit fo PMID:23275495
- CRN1: overexpression, large-scale survey PMID:21341307
- CSC1: overexpression, large-scale survey PMID:21341307
- CSE2: null, classical genetics PMID:8336709
- CSF1: null, systematic mutation set PMID:21341307; null, classical genetics PMID:22835029; overexpression, classical genetics PMID:22835029; 1 more
- CSH1: overexpression, large-scale survey PMID:21341307
- CSI2: overexpression, large-scale survey PMID:21341307
- CSM1: null, systematic mutation set PMID:21341307
- CTF4: null, systematic mutation set PMID:21341307
- CTF8: null, systematic mutation set PMID:24151994
- CTI6: overexpression, large-scale survey PMID:21341307
- CTK1: null, systematic mutation set PMID:24151994
- CTK2: null, systematic mutation set PMID:23021432; null, systematic mutation set PMID:24151994
- CTK3 (Ctk3p): null, systematic mutation set PMID:24151994
- CTR1: overexpression, large-scale survey PMID:21341307; null, systematic mutation set PMID:23021432
- CTR3: overexpression, large-scale survey PMID:21341307
- CTS1: overexpression, large-scale survey PMID:21341307
- CTS2: overexpression, large-scale survey PMID:21341307
- CUS1: overexpression, large-scale survey PMID:21341307
- CUS2: null, systematic mutation set PMID:24151994
- CVM2: overexpression, large-scale survey PMID:21341307
- CWH41: overexpression, large-scale survey PMID:21341307; null, systematic mutation set PMID:21341307
- CWP2: overexpression, large-scale survey PMID:21341307
- CYB2: overexpression, large-scale survey PMID:21341307
- CYB5: overexpression, large-scale survey PMID:21341307
- CYC3: null, systematic mutation set PMID:23021432; null, systematic mutation set PMID:24151994
- CYC8: overexpression, large-scale survey PMID:21341307; null, systematic mutation set PMID:23021432; null, systematic mutation set PMID:24151994
- CYK3: null, classical genetics PMID:10959846; overexpression, large-scale survey PMID:21341307
- CYS3: null, systematic mutation set PMID:23021432; null, systematic mutation set PMID:24151994
- CYS4: overexpression, large-scale survey PMID:21341307; null, systematic mutation set PMID:21341307; null, systematic mutation set PMID:23021432; 1 more
- CYT1: null, systematic mutation set PMID:21341307; null, systematic mutation set PMID:24151994
- CYT2: null, systematic mutation set PMID:21341307
- DAL4: overexpression, large-scale survey PMID:21341307
- DAL5: overexpression, large-scale survey PMID:21341307
- DAL82: overexpression, large-scale survey PMID:21341307
- DAM1: overexpression, large-scale survey PMID:21341307
- DAN1: overexpression, large-scale survey PMID:21341307
- DAP2: overexpression, large-scale survey PMID:21341307
- DAT1: overexpression, large-scale survey PMID:21341307
- DBF4: null, heterozygous diploid, increased doubling time PMID:38844751
- DBP10: repressible, classical genetics PMID:10871363; overexpression, large-scale survey PMID:21341307
- DBP3: null, competitive growth PMID:21191185; overexpression, large-scale survey PMID:21341307; null, systematic mutation set PMID:21341307; 1 more
- DBP6: repressible, classical genetics PMID:9528757; reduction of function, classical genetics, doubling time almost 1.5X that of WT PMID:11565753
- DBP7: null, classical genetics, 3-fold increase in doubling time relative to WT (5.2 vs 1.7 hours) PMID:9582098; null, systematic mutation set PMID:21341307; null, systematic mutation set PMID:24151994
- DBP8 (ATP-dependent RNA helicase DBP8): overexpression, large-scale survey PMID:21341307
- DBP9: conditional, classical genetics, permissive temperature (30°C), doubling time 1.5X that of WT PMID:11565753
- DBR1: null, systematic mutation set PMID:24151994
- DCC1: null, systematic mutation set PMID:24151994
- DCR2: overexpression, large-scale survey PMID:21341307; null, systematic mutation set PMID:24151994
- DCS1: null, systematic mutation set PMID:21341307; null, systematic mutation set PMID:23021432; null, systematic mutation set PMID:24151994
- DCW1: overexpression, large-scale survey PMID:21341307
- DDI1: null, systematic mutation set PMID:24151994
- DED1: conditional, classical genetics, permissive temperature (25°C), growth is substantially slower than wt PMID:9045610; overexpression, large-scale survey PMID:21341307
- DEF1: null, systematic mutation set PMID:23021432; null, systematic mutation set PMID:24151994
- DEG1: overexpression, large-scale survey PMID:21341307; null, systematic mutation set PMID:21341307; null, systematic mutation set PMID:24151994
- DEP1: null, systematic mutation set PMID:21341307; null, systematic mutation set PMID:24151994
- DFG5: overexpression, large-scale survey PMID:21341307; null, systematic mutation set PMID:21341307
- DFP3: overexpression, large-scale survey PMID:21341307
- DGK1: overexpression, large-scale survey PMID:21341307
- DHH1: null, classical genetics, permissive temperature (30°C) | SD medium, growth retardation rescued by SSD1 PMID:10234786; null, classical genetics PMID:19806183; overexpression, large-scale survey PMID:21341307; 2 more
- DIA1 (Dia1p): overexpression, large-scale survey PMID:21341307
- DIA2: null, homozygous diploid PMID:22589700; null, systematic mutation set PMID:24151994
- DIA3: overexpression, large-scale survey PMID:21341307
- DIA4: null, classical genetics, slight decrease PMID:19806183; null, systematic mutation set PMID:21341307; null, systematic mutation set PMID:23021432; 1 more
- DID4: null, systematic mutation set PMID:23021432; null, systematic mutation set PMID:24151994
- DIG1: null, systematic mutation set PMID:23021432
- DIM1: overexpression, large-scale survey PMID:21341307
- DIP5: overexpression, large-scale survey PMID:21341307
- DIS3: overexpression, large-scale survey PMID:21341307
- DJP1: overexpression, large-scale survey PMID:21341307
- DLD3: null, systematic mutation set PMID:21341307
- DMA1: overexpression, large-scale survey PMID:21341307; overexpression, classical genetics, "genetic tug-of-war" method to identify dosage-sensitive genes by measuring the copy number limit fo PMID:23275495
- DMA2: overexpression, large-scale survey PMID:21341307
- DNA2: conditional, classical genetics, permissive temperature (23°C) PMID:16537895; overexpression, large-scale survey PMID:21341307
- DOA1 (Doa1p): overexpression, large-scale survey PMID:21341307
- DOA4: null, systematic mutation set PMID:23021432; null, systematic mutation set PMID:24151994
- DOC1: null, classical genetics, permissive temperature (30°C) PMID:12609981; null, classical genetics, permissive temperature (30°C) PMID:17459880; null, systematic mutation set PMID:21341307; 2 more
- DOG1: null, systematic mutation set PMID:24151994
- DOT5: overexpression, large-scale survey PMID:21341307
- DPB2: conditional, classical genetics, permissive temperature (24°C), doubling time of 4 hr PMID:2052544
- DPB4: null, classical genetics PMID:11024162
- DPH5: null, systematic mutation set PMID:24151994
- DPS1: overexpression, large-scale survey PMID:21341307
- DRE2: overexpression, large-scale survey PMID:21341307
- DSC3 (Dsc3p): overexpression, large-scale survey PMID:21341307
- DSE1: overexpression, large-scale survey PMID:21341307
- DSE4: overexpression, large-scale survey PMID:21341307
- DSK2: overexpression, large-scale survey PMID:21341307
- DSS1: null, systematic mutation set PMID:21341307; null, systematic mutation set PMID:23021432
- DST1: null, systematic mutation set PMID:24151994
- DUG2: overexpression, large-scale survey PMID:21341307
- DUN1: null, systematic mutation set PMID:24151994
- DUS1: overexpression, large-scale survey PMID:21341307
- DUS3: null, systematic mutation set PMID:21341307
- EAF1: null, systematic mutation set PMID:21341307
- EAF3: overexpression, large-scale survey PMID:21341307
- EAP1: null, classical genetics PMID:19806183; overexpression, large-scale survey PMID:21341307; null, systematic mutation set PMID:21341307; 1 more
- EAR1: overexpression, large-scale survey PMID:21341307
- EBP2: conditional, classical genetics, doubling time increased 40% over wild type PMID:10849420; overexpression, large-scale survey PMID:21341307
- EBS1: overexpression, large-scale survey PMID:21341307
- ECM23: overexpression, large-scale survey PMID:21341307
- ECM25: overexpression, large-scale survey PMID:21341307
- ECM3: overexpression, large-scale survey PMID:21341307
- ECM30: null, systematic mutation set PMID:21341307
- ECM33: overexpression, large-scale survey PMID:21341307
- ECM9 (Ecm9p): null, classical genetics PMID:10095102
- EDC3: overexpression, large-scale survey PMID:21341307
- EFB1: overexpression, classical genetics PMID:11290701
- EFG1: null, classical genetics PMID:16510898
- EFT1: overexpression, classical genetics, "genetic tug-of-war" method to identify dosage-sensitive genes by measuring the copy number limit fo PMID:23275495
- EFT2: overexpression, classical genetics, "genetic tug-of-war" method to identify dosage-sensitive genes by measuring the copy number limit fo PMID:23275495; null, systematic mutation set PMID:24151994
- EGD1: null, systematic mutation set PMID:21341307
- EGT2: overexpression, large-scale survey PMID:21341307
- ELM1 (serine/threonine protein kinase ELM1): null, systematic mutation set PMID:24151994
- ELO2: overexpression, large-scale survey PMID:21341307; null, systematic mutation set PMID:24151994
- ELO3: overexpression, large-scale survey PMID:21341307; overexpression, classical genetics, "genetic tug-of-war" method to identify dosage-sensitive genes by measuring the copy number limit fo PMID:23275495
- ELP2: null, classical genetics PMID:19806183; null, systematic mutation set PMID:21341307; null, systematic mutation set PMID:24151994
- ELP3: null, classical genetics, permissive temperature (30°C) PMID:19806183; null, systematic mutation set PMID:21341307; null, systematic mutation set PMID:24151994
- ELP4: null, competitive growth PMID:21191185; null, systematic mutation set PMID:21341307; null, systematic mutation set PMID:24151994
- ELP6: null, systematic mutation set PMID:21341307; null, systematic mutation set PMID:24151994
- EMC1: overexpression, classical genetics PMID:16847257; overexpression, large-scale survey PMID:21341307
- EMC6: overexpression, large-scale survey PMID:21341307
- EMG1: reduction of function, classical genetics, when EMG1 expression is downregulated via a repressible promoter, growth of a strain carrying the D9 PMID:20972225
- EMI1: null, systematic mutation set PMID:24151994
- EMP24: null, systematic mutation set PMID:23021432
- EMP46 (Emp46p): overexpression, large-scale survey PMID:21341307
- EMP70: overexpression, large-scale survey PMID:21341307
- EMT1: null, systematic mutation set, low glucose (YP supplemented with 0.025% glucose) PMID:24453985
- EMT5 (tRNA-Met): null, systematic mutation set, YPD PMID:24453985
- ENA5 (putative Na(+)-exporting P-type ATPase ENA5): overexpression, large-scale survey PMID:21341307
- ENB1: overexpression, large-scale survey PMID:21341307; null, systematic mutation set PMID:24151994
- END3: null, systematic mutation set PMID:23021432
- ENP1: overexpression, large-scale survey PMID:21341307
- ENT2: overexpression, large-scale survey PMID:21341307
- ENT4: null, systematic mutation set PMID:24151994
- ENT5: overexpression, large-scale survey PMID:21341307
- EOS1: overexpression, large-scale survey PMID:21341307; null, systematic mutation set PMID:24151994
- EPS1 (protein disulfide isomerase EPS1): overexpression, large-scale survey PMID:21341307
- EPT1: overexpression, large-scale survey PMID:21341307
- ERB1: overexpression, large-scale survey PMID:21341307
- ERC1: overexpression, large-scale survey PMID:21341307
- ERD1: overexpression, large-scale survey PMID:21341307
- ERG11: overexpression, large-scale survey PMID:21341307
- ERG13: overexpression, large-scale survey PMID:21341307
- ERG2: conditional, classical genetics, permissive temperature (24°C) PMID:7929582; overexpression, classical genetics, "genetic tug-of-war" method to identify dosage-sensitive genes by measuring the copy number limit fo PMID:23275495
- ERG20: overexpression, large-scale survey PMID:21341307; reduction of function, classical genetics PMID:28854674
- ERG24: overexpression, large-scale survey PMID:21341307
- ERG25: overexpression, classical genetics, "genetic tug-of-war" method to identify dosage-sensitive genes by measuring the copy number limit fo PMID:23275495
- ERG28: null, classical genetics, severe growth defect PMID:10967139; null, systematic mutation set PMID:23021432; overexpression, classical genetics, "genetic tug-of-war" method to identify dosage-sensitive genes by measuring the copy number limit fo PMID:23275495
- ERG4: overexpression, large-scale survey PMID:21341307; null, systematic mutation set PMID:24151994
- ERG5: overexpression, large-scale survey PMID:21341307
- ERG6: overexpression, large-scale survey PMID:21341307; overexpression, classical genetics, "genetic tug-of-war" method to identify dosage-sensitive genes by measuring the copy number limit fo PMID:23275495
- ERG9: overexpression, large-scale survey PMID:21341307
- ERI1: null, classical genetics PMID:16510898
- ERJ5: overexpression, large-scale survey PMID:21341307
- ERO1: overexpression, large-scale survey PMID:21341307
- ERP1: overexpression, classical genetics PMID:16847257; overexpression, large-scale survey PMID:21341307
- ERP2: overexpression, large-scale survey PMID:21341307
- ERP3: overexpression, large-scale survey PMID:21341307
- ERP5: null, systematic mutation set PMID:21341307
- ERP6: overexpression, large-scale survey PMID:21341307
- ERR3: overexpression, large-scale survey PMID:21341307
- ERV14: overexpression, large-scale survey PMID:21341307; overexpression, classical genetics, "genetic tug-of-war" method to identify dosage-sensitive genes by measuring the copy number limit fo PMID:23275495; null, systematic mutation set PMID:24151994
- ERV15: overexpression, large-scale survey PMID:21341307
- ERV29: overexpression, large-scale survey PMID:21341307; overexpression, classical genetics, "genetic tug-of-war" method to identify dosage-sensitive genes by measuring the copy number limit fo PMID:23275495
- ERV41: overexpression, large-scale survey PMID:21341307
- ERV46: overexpression, large-scale survey PMID:21341307
- ESBP6: overexpression, large-scale survey PMID:21341307
- ESC1: overexpression, large-scale survey PMID:21341307
- ESC2: null, systematic mutation set PMID:21341307; null, systematic mutation set PMID:24151994
- ESS1: null, classical genetics PMID:11708797
- EST2: null, classical genetics PMID:26974669
- EST3: null, systematic mutation set PMID:21341307
- ETR1: null, systematic mutation set PMID:24151994
- EUG1: null, systematic mutation set PMID:23021432; null, systematic mutation set PMID:24151994
- EXG1: overexpression, large-scale survey PMID:21341307
- EXO5: null, systematic mutation set PMID:23021432
- EXO70 (GTP-Rho binding exocyst subunit EXO70): misexpression, classical genetics, Exo70p is ectopically targeted to mitochondria, where it recruits other exocyst subunits PMID:25232005
- EXO84: conditional, classical genetics, permissive temperature (26°C), slow growth at 26 deg C, 30 deg C and 34 deg C PMID:11425851; misexpression, classical genetics, Exo84p is ectopically targeted to mitochondria, where it recruits other exocyst subunits PMID:25232005
- FAA1: overexpression, large-scale survey PMID:21341307
- FAA3: null, systematic mutation set PMID:21341307; null, systematic mutation set PMID:23021432
- FAB1: null, systematic mutation set PMID:21341307; null, systematic mutation set PMID:24151994
- FAF1: overexpression, large-scale survey PMID:21341307
- FAP7: null, classical genetics, significant increase in doubling time PMID:28890337
- FAR1: null, systematic mutation set PMID:21341307
- FAS2: overexpression, classical genetics, "genetic tug-of-war" method to identify dosage-sensitive genes by measuring the copy number limit fo PMID:23275495
- FBP26: null, systematic mutation set PMID:21341307
- FCF1: overexpression, large-scale survey PMID:21341307
- FCY21: overexpression, large-scale survey PMID:21341307
- FEN2: overexpression, large-scale survey PMID:21341307; null, systematic mutation set PMID:21341307; null, systematic mutation set PMID:23021432; 1 more
- FET4: overexpression, large-scale survey PMID:21341307
- FEX1: overexpression, large-scale survey PMID:21341307
- FEX2: overexpression, large-scale survey PMID:21341307
- FHL1: null, classical genetics, doubling time increased from 90 min in wt to 330 min PMID:8164651; overexpression, classical genetics, "genetic tug-of-war" method to identify dosage-sensitive genes by measuring the copy number limit fo PMID:23275495
- FHN1: overexpression, large-scale survey PMID:21341307
- FIG1: overexpression, large-scale survey PMID:21341307
- FIG2: overexpression, large-scale survey PMID:21341307
- FIP1: overexpression, large-scale survey PMID:21341307
- FIS1: null, systematic mutation set PMID:21341307
- FKH1 (forkhead family transcription factor FKH1): overexpression, large-scale survey PMID:21341307
- FKH2: overexpression, large-scale survey PMID:21341307
- FKS1: overexpression, large-scale survey PMID:21341307
- FLC1: overexpression, large-scale survey PMID:21341307
- FLC3: overexpression, large-scale survey PMID:21341307
- FLO10: overexpression, large-scale survey PMID:21341307
- FLR1: overexpression, large-scale survey PMID:21341307
- FLX1 (flavin adenine dinucleotide transporter FLX1): null, classical genetics PMID:29902190
- FMN1: overexpression, large-scale survey PMID:21341307
- FMP42: overexpression, large-scale survey PMID:21341307
- FMP45: overexpression, large-scale survey PMID:21341307
- FMP49: null, systematic mutation set PMID:21341307
- FOB1: overexpression, large-scale survey PMID:21341307
- FOL1: overexpression, large-scale survey PMID:21341307
- FOL3: overexpression, large-scale survey PMID:21341307
- FPK1: overexpression, large-scale survey PMID:21341307
- FPR1: null, systematic mutation set PMID:24151994
- FPR3: overexpression, large-scale survey PMID:21341307
- FPR4 (peptidylprolyl isomerase FPR4): overexpression, large-scale survey PMID:21341307
- FPS1: overexpression, large-scale survey PMID:21341307; null, classical genetics PMID:23408980; null, systematic mutation set PMID:24151994
- FRD1: overexpression, large-scale survey PMID:21341307
- FRE2: overexpression, large-scale survey PMID:21341307
- FRE3: overexpression, large-scale survey PMID:21341307
- FRE8: null, systematic mutation set PMID:24151994
- FRM2 (type II nitroreductase): null, systematic mutation set PMID:24151994
- FSH1: overexpression, classical genetics PMID:31363875
- FTH1 (Fth1p): null, systematic mutation set PMID:24151994
- FTR1 (high-affinity iron permease FTR1): overexpression, large-scale survey PMID:21341307; null, systematic mutation set PMID:24151994
- FUB1: overexpression, large-scale survey PMID:21341307
- FUI1: overexpression, large-scale survey PMID:21341307
- FUM1: null, homozygous diploid PMID:1587456
- FUN12: null, classical genetics, severe decrease PMID:19806183; null, classical genetics, doubling time almost 3X that of wild-type PMID:12507428; reduction of function, classical genetics, doubling time 4X that of wild-type PMID:12507428; 5 more
- FUN14: overexpression, large-scale survey PMID:21341307
- FUN26: overexpression, large-scale survey PMID:21341307
- FUN30: overexpression, large-scale survey PMID:21341307
- FUR4: overexpression, large-scale survey PMID:21341307; null, systematic mutation set PMID:23021432; null, systematic mutation set PMID:24151994
- FUS1: overexpression, large-scale survey PMID:21341307
- FYV1: null, systematic mutation set PMID:21341307
- FYV12: null, systematic mutation set PMID:21341307
- FYV5: null, systematic mutation set PMID:21341307; null, systematic mutation set PMID:23021432; null, systematic mutation set PMID:24151994
- FYV6: null, systematic mutation set PMID:21341307; null, systematic mutation set PMID:23021432; null, systematic mutation set PMID:24151994
- FYV7: null, systematic mutation set PMID:21341307; null, systematic mutation set PMID:23021432; null, systematic mutation set PMID:24151994
- FYV8: overexpression, large-scale survey PMID:21341307
- FZF1: overexpression, large-scale survey PMID:21341307
- FZO1: null, systematic mutation set PMID:23021432
- GAA1: overexpression, large-scale survey PMID:21341307
- GAC1: overexpression, large-scale survey PMID:21341307
- GAG1: overexpression, large-scale survey PMID:21341307
- GAL1: null, classical genetics, in the presence of galactose (galactose plus raffinose carbo, relative fitness is 68% reduced PMID:21589890
- GAL10: null, systematic mutation set PMID:21341307; null, classical genetics, in the presence of galactose (galactose plus raffinose carbo, relative fitness is 88% reduced PMID:21589890
- GAL11: null, systematic mutation set PMID:21341307; null, systematic mutation set PMID:23021432
- GAL2: overexpression, large-scale survey PMID:21341307
- GAL4: overexpression, large-scale survey PMID:21341307
- GAL7 (UDP-glucose:hexose-1-phosphate uridylyltransferase): null, systematic mutation set PMID:21341307; null, classical genetics, in the presence of galactose (galactose plus raffinose carbo, relative fitness is 92% reduced PMID:21589890; null, classical genetics, YPGly supplemented with 0.010% galactose, decreased growth rate in this human GALT ortholog-based model of galactosemia; partially suppressed  PMID:28213126
- GAL80: null, classical genetics, in the absence of galactose (raffinose carbon source), relative fitness is 80% reduced PMID:21589890
- GAL83: null, systematic mutation set PMID:24151994
- GAP1: overexpression, large-scale survey PMID:21341307
- GAS1: overexpression, large-scale survey PMID:21341307; overexpression, classical genetics, "genetic tug-of-war" method to identify dosage-sensitive genes by measuring the copy number limit fo PMID:23275495; null, classical genetics PMID:31275960
- GAS2: overexpression, large-scale survey PMID:21341307
- GAS3 (putative 1,3-beta-glucanosyltransferase): overexpression, large-scale survey PMID:21341307
- GAS5: overexpression, large-scale survey PMID:21341307
- GAT1: overexpression, classical genetics, "genetic tug-of-war" method to identify dosage-sensitive genes by measuring the copy number limit fo PMID:23275495
- GCD1: overexpression, large-scale survey PMID:21341307
- GCD11: null, classical genetics, ascospore clones exhibit severe slow growth phenotype PMID:3540603; null, classical genetics PMID:8947054; reduction of function, classical genetics, doubling time >3 times that of wild type PMID:7774582
- GCN2: activation, classical genetics PMID:17890903; null, systematic mutation set PMID:23021432
- GCN20: overexpression, large-scale survey PMID:21341307
- GCN3: overexpression, large-scale survey PMID:21341307
- GCN4: null, systematic mutation set PMID:23021432
- GCN5: overexpression, large-scale survey PMID:21341307; null, systematic mutation set PMID:21341307; null, systematic mutation set PMID:24151994
- GCR2: null, classical genetics, null exhibits generation time increase of ~60% PMID:15300680; overexpression, large-scale survey PMID:21341307; null, systematic mutation set PMID:21341307; 1 more
- GCV3: null, systematic mutation set PMID:23021432
- GDA1: null, systematic mutation set PMID:24151994
- GDH1 (glutamate dehydrogenase (NADP(+)) GDH1): null, systematic mutation set PMID:21341307
- GDI1: overexpression, large-scale survey PMID:21341307
- GEA1: overexpression, large-scale survey PMID:21341307
- GEA2: overexpression, large-scale survey PMID:21341307
- GEP3: overexpression, large-scale survey PMID:21341307; null, systematic mutation set PMID:23021432
- GEP5: null, systematic mutation set PMID:21341307; null, systematic mutation set PMID:24151994
- GET1: null, systematic mutation set PMID:24151994
- GET2: null, systematic mutation set PMID:24151994
- GET3: null, systematic mutation set PMID:24151994
- GET4: null, systematic mutation set PMID:24151994
- GEX1: overexpression, large-scale survey PMID:21341307
- GEX2: overexpression, large-scale survey PMID:21341307; null, systematic mutation set PMID:24151994
- GFD2: overexpression, large-scale survey PMID:21341307
- GGA2: overexpression, large-scale survey PMID:21341307
- GGC1: null, systematic mutation set PMID:23021432; null, systematic mutation set PMID:24151994
- GIC1: overexpression, large-scale survey PMID:21341307
- GIC2: overexpression, classical genetics, "genetic tug-of-war" method to identify dosage-sensitive genes by measuring the copy number limit fo PMID:23275495
- GIM3: null, classical genetics, doubling time increased 40% PMID:9463374
- GIM4: null, systematic mutation set PMID:21341307
- GIM5: null, classical genetics, doubling time increased 40% PMID:9463374
- GIN4: null, classical genetics PMID:16861226; overexpression, large-scale survey PMID:21341307; null, systematic mutation set PMID:23021432; 1 more
- GIP1: overexpression, large-scale survey PMID:21341307
- GIP2: overexpression, large-scale survey PMID:21341307
- GIP3: overexpression, large-scale survey PMID:21341307

Phenotype: vegetative growth: decreased rate
Growth under standard culture conditions (liquid or solid media).
Child terms with annotated genes: vegetative growth: decreased rate (ethanol) (2); vegetative growth: decreased rate (furfural) (1); vegetative growth: decreased rate (acetic acid | furfural | phenol) (4); vegetative growth: decreased rate (zinc sulfate) (1); vegetative growth: decreased rate (manganese(2+)) (1); vegetative growth: decreased rate (hydrogen peroxide) (1); vegetative growth: decreased rate (arginine) (1); vegetative growth: decreased rate (galactose) (81); vegetative growth: decreased rate (sodium chloride) (8); vegetative growth: decreased rate (1,4-dithiothreitol) (40); vegetative growth: decreased rate (dTMP) (1); vegetative growth: decreased rate (5-methyltryptophan) (1)
